Disease: Hypercholesterolemia
Species: Homo sapiens
Database: Rat Genome Database disease ontology annotations
Description: A condition with abnormally high levels of CHOLESTEROL in the blood. It is defined as a cholesterol value exceeding the 95th percentile for the population.
Identifier: DOID:9000808
Synonyms: elevated cholesterol; Elevated Cholesterols; High Cholesterol Level; High Cholesterol Levels; Hypercholesteremia; Hypercholesteremias
Parent terms: is a familial hyperlipidemia
Child terms with annotated genes: sitosterolemia (2); familial hypercholesterolemia (62); Hypomagnesemia, Hypertension, and Hypercholesterolemia, Mitochondrial (1)
Evidence codes: EXP inferred from experiment; IAGP association of genotype and phenotype; IDA direct assay; IEA electronic annotation; IEP expression pattern; IMP mutant phenotype; ISO sequence orthology

Genes annotated directly (170):
- SUCLA2: IAGP from ClinVar PMID:25741868
- HNF1A: IAGP from ClinVar PMID:25741868
- KCNQ1: IAGP from ClinVar PMID:12051962
- HADHB: IAGP from ClinVar PMID:25741868
- ACAT2: ISO PMID:11100118
- PDLIM3: IAGP from ClinVar PMID:24033266
- FBN2: IAGP from ClinVar PMID:24033266; IAGP from ClinVar PMID:28492532
- ABCG8: IAGP PMID:15816807
- APOC3: IAGP PMID:2879788
- MAX (MYC associated transcriptional regulator X): IAGP from ClinVar PMID:25741868
- MSH6: IAGP from ClinVar PMID:17531815; IAGP from ClinVar PMID:23621914
- SCN4A: IAGP from ClinVar PMID:1310898
- ITGB2: IAGP from ClinVar PMID:28492532
- NR4A1: ISO PMID:24722447
- PCSK9: EXP from CTD PMID:12730697; IAGP from ClinVar PMID:16183066; IAGP from ClinVar PMID:24033266; 1 more
- FPR1: IAGP from ClinVar PMID:28492532
- BTD (biotinidase): IAGP from ClinVar PMID:10206677
- ICAM1: EXP from CTD PMID:14602771
- EDN1: EXP from CTD PMID:15486036
- NPC1L1: ISO PMID:15671032
- FLNA: IAGP from ClinVar PMID:25741868
- CPB2: IEP PMID:16123492
- APOA1 (apolipoprotein A1): IAGP PMID:16309370; IAGP from ClinVar PMID:25741868
- OPN1SW: IAGP from ClinVar PMID:28492532
- CHRNB2: IAGP from ClinVar PMID:26467025
- CYP7A1: EXP from CTD PMID:8245718; ISO PMID:16472823
- SREBF2: IAGP from ClinVar; IAGP PMID:11950857; IAGP PMID:15547298; 2 more
- SOAT2: susceptibility, ISO PMID:11100118
- MYLK: EXP from CTD PMID:21052790
- CSF1: ISO PMID:9158105
- OPA3: IAGP from ClinVar PMID:25741868
- YARS2: IAGP from ClinVar PMID:25741868
- HBB: IAGP from ClinVar PMID:11830454; IAGP from ClinVar PMID:1353069
- MIR223: ISO PMID:25246565
- LEP: EXP from CTD PMID:25086370; ISO PMID:22948215
- MYBPC3: IAGP from ClinVar PMID:16199547
- LDLRAP1: IAGP from ClinVar PMID:11326085; IAGP PMID:15599766
- CYP1B1: IAGP from ClinVar PMID:10655546
- HP: IEP PMID:16944942
- TTN: IAGP from ClinVar; IAGP from ClinVar PMID:25741868
- ACADM: IAGP from ClinVar PMID:11346377
- DOCK8: IAGP from ClinVar PMID:28492532
- COL4A1: IAGP from ClinVar PMID:17078022
- ABCG5 (ATP binding cassette subfamily G member 5): IAGP from ClinVar PMID:11138003
- CLCN1: IAGP from ClinVar PMID:10737121
- CHEK2: IAGP from ClinVar PMID:10617473
- ENG: ISO PMID:17901886 | treatment, ISO PMID:17901886
- SMAD3: IAGP from ClinVar PMID:25741868
- MIF: ISO PMID:9158105
- HSPD1: IDA PMID:12921987
- HMGCR: EXP from CTD PMID:8593127; IMP PMID:1611649; ISO PMID:17250646; 2 more
- COL12A1: IAGP from ClinVar PMID:25741868
- NR4A3: EXP from CTD PMID:16005304
- SELE: EXP from CTD PMID:14602771
- PLCG2: IAGP from ClinVar PMID:25741868
- VLDLR: ISO PMID:8636110
- SCAP (SREBF chaperone): ISO PMID:16741953
- IDUA: IAGP from ClinVar PMID:11735025
- GPR17: EXP from CTD PMID:34144038
- OPA1: IAGP from ClinVar PMID:25741868
- SLC6A8: IAGP from ClinVar PMID:25741868
- DMD: IAGP from ClinVar PMID:25741868
- COL2A1: IAGP from ClinVar PMID:28492532
- FANCG: IAGP from ClinVar PMID:25741868
- NOTCH3 (notch receptor 3): IAGP from ClinVar PMID:11102981; IAGP from ClinVar PMID:24086431
- PYCR1: IAGP from ClinVar PMID:25741868
- ABCB11: ISO PMID:21726512
- TLR4: IEP PMID:26497845
- G6PD: treatment, ISO PMID:21966115
- AEBP1: IAGP from ClinVar PMID:28492532
- COL5A1: IAGP from ClinVar PMID:19344236; IAGP from ClinVar PMID:28492532
- PIK3CD: IAGP from ClinVar PMID:25741868; IAGP from ClinVar PMID:28492532
- NHEJ1 (non-homologous end joining factor 1): IAGP from ClinVar PMID:28492532
- PSMG2: IAGP from ClinVar PMID:28492532
- EARS2: IAGP from ClinVar PMID:22492562
- MPO: IAGP from ClinVar PMID:15108282
- RYR1: IAGP from ClinVar PMID:25741868
- SLC20A2: IAGP from ClinVar PMID:16199547
- PALB2: IAGP from ClinVar PMID:21409391
- FGF2 (fibroblast growth factor 2): IEP PMID:15491965
- LIPC: IEP PMID:6340423; ISO PMID:11279518; ISO PMID:7830494
- GSR: treatment, ISO PMID:24120393; ISO PMID:24770475
- COL1A2: IAGP from ClinVar PMID:25741868
- CD40: ISO PMID:21574786 | treatment, ISO PMID:21574786
- MAN2B1: IAGP from ClinVar PMID:28492532
- NOD2: IAGP from ClinVar PMID:11385576
- CES1: EXP from CTD PMID:12773168
- ATP7B: IAGP from ClinVar PMID:18373411
- ITGAM: IAGP from ClinVar PMID:25741868; IEP PMID:18676132
- CTLA4: IAGP from ClinVar PMID:27908448
- SLC2A1: IAGP from ClinVar PMID:25741868
- NOX1: EXP from CTD PMID:20832062
- HNF4A: resistance, IAGP PMID:16804065
- SLC39A13: IAGP from ClinVar PMID:28492532
- HMBS: IEP PMID:2809566
- TLK2: IAGP from ClinVar PMID:25741868
- CYP51A1: ISO PMID:16472823
- EHMT1: IAGP from ClinVar PMID:19264732
- SCN5A: IAGP from ClinVar PMID:16199547
- LDLR: EXP from CTD PMID:18450471; IAGP from ClinVar; IAGP from ClinVar PMID:10064736; 80 more
- NF1: IAGP from ClinVar PMID:10678181; IAGP from ClinVar PMID:17576681
- ITGA7 (integrin subunit alpha 7): IAGP from ClinVar PMID:25741868
- ETFB: IAGP from ClinVar PMID:28492532
- LPL: EXP from CTD PMID:21852083
- NCF1: EXP from CTD PMID:14871415
- CASP9: ISO PMID:24484682
- GFER: IAGP from ClinVar PMID:25741868
- SCARB1 (scavenger receptor class B member 1): ISO PMID:15967843
- CASP3: ISO PMID:24484682
- VCAM1: EXP from CTD PMID:14602771
- MVD: ISO PMID:25168180
- RPS20: IAGP from ClinVar PMID:17576681
- LIG4: IAGP from ClinVar PMID:28492532
- SDHD: IAGP from ClinVar PMID:25741868
- APOB (apolipoprotein B): EXP from CTD PMID:1600334; IAGP from ClinVar PMID:10388479; IAGP from ClinVar PMID:25741868; 2 more
- SQLE: ISO PMID:25168180
- EXT2: IAGP from ClinVar PMID:25741868
- MT-CO1: IAGP from ClinVar PMID:15647368
- KIF11: IAGP from ClinVar PMID:28492532
- PON1: EXP from CTD PMID:16229851
- NOTCH1: IAGP from ClinVar PMID:15472075
- RYR2: IAGP from ClinVar PMID:23861362; IAGP from ClinVar PMID:25741868
- ADAMTS2: IAGP from ClinVar PMID:28492532
- SREBF1: ISO PMID:16741953
- PAPPA: IEP PMID:14661010; IEP PMID:15531533
- FBXW4: IAGP from ClinVar PMID:25741868
- HAAO: treatment, ISO PMID:31589306
- ATM: susceptibility, ISO PMID:15863839
- RPGRIP1L: IAGP from ClinVar PMID:28492532
- OTOG: IAGP from ClinVar PMID:25741868
- APOC2: susceptibility, IAGP PMID:8490626
- UNG: IAGP from ClinVar PMID:17029639
- CTF1: EXP from CTD PMID:21803294
- TNFRSF13B: IAGP from ClinVar PMID:16007086
- MYO1E: IAGP from ClinVar PMID:28492532
- MT-ND1 (mitochondrially encoded NADH dehydrogenase 1): IAGP from ClinVar PMID:25741868
- CCDC78: IAGP from ClinVar PMID:25741868
- SMARCAL1: IAGP from ClinVar PMID:11799392
- TLR2: IEP PMID:26497845
- COL3A1: EXP from CTD PMID:21852083; IAGP from ClinVar PMID:25741868
- STK11: IAGP from ClinVar PMID:25741868
- IL1B: IEP PMID:17330503
- CD36: IAGP PMID:10946357
- NPY: IAGP PMID:11689216
- WRN: IAGP from ClinVar PMID:25741868
- POLE: IAGP from ClinVar PMID:28492532
- VEGFA: IEP PMID:15491965
- LSS (lanosterol synthase): ISO PMID:25168180
- CD40LG: ISO PMID:21574786 | treatment, IDA PMID:18787388; ISO PMID:26950185
- ITIH4: IAGP from ClinVar | susceptibility, IAGP PMID:14661079
- LPA: EXP from CTD PMID:12697372
- CR2: IAGP from ClinVar PMID:28492532
- ALPL: ISO PMID:17403193
- CTNNA1: IAGP from ClinVar PMID:28492532
- ABCA1: EXP from CTD PMID:22022523; IEA from GAD PMID:15118671; ISO PMID:24619822
- NPR2 (natriuretic peptide receptor 2): IAGP from ClinVar PMID:28492532
- PRDM16: IAGP from ClinVar PMID:24033266
- NLRP3: IAGP from ClinVar PMID:11687797
- FH: IAGP from ClinVar PMID:11865300
- CYP4F12: IAGP from ClinVar PMID:25741868
- GJB2: IAGP from ClinVar PMID:10376574
- FBN1 (fibrillin 1): IAGP from ClinVar PMID:10486319; IAGP from ClinVar PMID:17657824
- STAT2: IAGP from ClinVar PMID:28492532
- SERPINF2: IEP PMID:1384011
- ACD: IAGP from ClinVar PMID:28492532
- CARD11: IAGP from ClinVar PMID:28492532
- APOE: EXP from CTD PMID:11397713; ISO PMID:1411543; ISO PMID:28808185 | severity, IAGP PMID:21357213 | susceptibility, IAGP PMID:17217375
- ABCB4: IAGP from ClinVar PMID:17726488
- SLC2A10: IAGP from ClinVar PMID:17935213
- PRKAR1A: IAGP from ClinVar PMID:25741868

Genes annotated directly: IAGP from ClinVar (8):
- ASH1L (ASH1 like histone lysine methyltransferase)
- EFCAB5 (EF-hand calcium binding domain 5)
- HNRNPU (heterogeneous nuclear ribonucleoprotein U)
- HSPB1 (heat shock protein family B (small) member 1)
- KRAS (KRas proto-oncogene, GTPase)
- PPP1R17 (protein phosphatase 1 regulatory subunit 17)
- SCAF1 (SR-related CTD associated factor 1)
- UMOD (uromodulin)

Further genes annotated to more specific terms (55):
ABCA5, ABCA8, AGK, AGMO, AGPAT5, APOA2, APOB3'MAR, ATP8A1, BPNT1, CCKBR, DGKG, DGKH, EPHX2, ESCO2, FFAR1, FNTA, GHR, GK, GPD1, HACL1, INPP4B, INPP5F, LACTB, LDLR-AS1, LOC106560211,
LOC129929773, MBTPS2, MEFV, MIB1, MT-TI, NAPEPLD, OCRL, OLR1, OXSM, PIBF1, PIK3C2G, PIKFYVE, PIP5K1B, PLA1A, PLCB4, PLEKHA3, PLEKHA5, PON2, RBP4, RCHY1, SAMD8, SERPINE1, SLC27A2, SMARCA4, SPTLC2,
SPTY2D1, ST6GALNAC1, ST6GALNAC5, STAP1, UGGT1
